Gene list: cellular response to heat
Species: Homo sapiens
Database: Harmonizome dataset GO Biological Process Annotations 2015
Description: Any process that results in a change in state or activity of a cell (in terms of movement, secretion, enzyme production, gene expression, etc.) as a result of a heat stimulus, a temperature stimulus above the optimal temperature for that organism. (Gene Ontology, GO_0034605)
Link: http://amigo.geneontology.org/amigo/term/GO:0034605
Set type: biological process

Genes (64):
- AKT1S1 (AKT1 substrate 1)
- ARPP21 (cAMP regulated phosphoprotein 21)
- ATM (ATM serine/threonine kinase)
- ATR (ATR checkpoint kinase)
- ATXN3 (ataxin 3)
- ATXN3L (ataxin 3 like)
- CAMK2A (calcium/calmodulin dependent protein kinase II alpha)
- CAMK2B (calcium/calmodulin dependent protein kinase II beta)
- CAMK2D (calcium/calmodulin dependent protein kinase II delta)
- CAMK2G (calcium/calmodulin dependent protein kinase II gamma)
- CCAR2 (cell cycle and apoptosis regulator 2)
- CDKN1A (cyclin dependent kinase inhibitor 1A)
- CETN1 (centrin 1)
- CLPB (ClpB family mitochondrial disaggregase)
- CREBBP (CREB binding lysine acetyltransferase)
- CXCL10 (C-X-C motif chemokine ligand 10)
- DHX9 (DExH-box helicase 9)
- DNAJB1 (DnaJ heat shock protein family (Hsp40) member B1)
- EP300 (EP300 lysine acetyltransferase)
- FGF1 (fibroblast growth factor 1)
- FKBP4 (FKBP prolyl isomerase 4)
- GSK3B (glycogen synthase kinase 3 beta)
- HDAC2 (histone deacetylase 2)
- HDAC6 (histone deacetylase 6)
- HIKESHI (heat shock protein nuclear import factor hikeshi)
- HMOX1 (heme oxygenase 1)
- HSBP1 (heat shock factor binding protein 1)
- HSF1 (heat shock transcription factor 1)
- HSP90AA1 (heat shock protein 90 alpha family class A member 1)
- HSP90AB1 (heat shock protein 90 alpha family class B member 1)
- HSPA1L (heat shock protein family A (Hsp70) member 1 like)
- HSPA6 (heat shock protein family A (Hsp70) member 6)
- HSPA8 (heat shock protein family A (Hsp70) member 8)
- HTRA2 (HtrA serine peptidase 2)
- IL1A (interleukin 1 alpha)
- IRAK1 (interleukin 1 receptor associated kinase 1)
- LYN (LYN proto-oncogene, Src family tyrosine kinase)
- MAPK1 (mitogen-activated protein kinase 1)
- MAPK3 (mitogen-activated protein kinase 3)
- MAPKAPK2 (MAPK activated protein kinase 2)
- MLST8 (MTOR associated protein MLST8)
- MTOR (mechanistic target of rapamycin kinase)
- MYOF (myoferlin)
- PDCD6 (programmed cell death 6)
- POLR2D (RNA polymerase II subunit D)
- PTGES3 (prostaglandin E synthase 3)
- RBBP7 (RB binding protein 7, chromatin remodeling factor)
- RPA1 (replication protein A1)
- RPA2 (replication protein A2)
- RPA3 (replication protein A3)
- RPTOR (regulatory associated protein of MTOR complex 1)
- SCARA5 (scavenger receptor class A member 5)
- SIRT1 (sirtuin 1)
- SLC52A3 (solute carrier family 52 member 3)
- SLU7 (spliceosome associated SLU7)
- ST8SIA1 (ST8 alpha-N-acetyl-neuraminide alpha-2,8-sialyltransferase 1)
- STAC (SH3 and cysteine rich domain)
- TFEC (transcription factor EC)
- THBS1 (thrombospondin 1)
- TPR (translocated promoter region, nuclear basket protein)
- TRPV4 (transient receptor potential cation channel subfamily V member 4)
- VCP (valosin containing protein)
- XYLT1 (xylosyltransferase 1)
- YWHAE (tyrosine 3-monooxygenase/tryptophan 5-monooxygenase activation protein epsilon)
